NCIH1299
Homo sapiens, Harmonizome dataset Achilles Cell Line Gene Essentiality Profiles

Set type: cell line
Association: gene-cell line associations by sensitivity of cell line to gene knockdown
Measurement: relative cell proliferation

Increased fitness (215):
ZCCHC9, HNF4G, RHO, CAB39, GATM, IP6K3, PDXK, ZNF688, CHST10, SGPL1, RPS6KA4, EGR1, DSG4, CD8B, PDE4DIP, ATP6V0D2, DRD4, POLRMT, HES6, AP3B1, FLCN, OR2J2, ZHX2, MTA3, HAND2,
FBXO17, PEG3, SPTAN1, CDC37, ITGB1, CYBA, GLP2R, TRPV3, TUBB2A, CDS1, SYT1, RYR2, WDR11, ZNF599, BATF2, GSR, HOXC5, OR2T4, MPO, RNF17, CLNS1A, PDCL, FAF1, ABHD13, COMT,
TCN2, ABCB7, ZNF775, SRY, SACS, ATP13A2, PSKH1, KRT8, SMU1, SLC22A9, PON1, TRIM25, ZNF707, RHPN2, MAP2K4, SOS2, TM9SF3, CD99, POFUT4, PC, ISL1, AMDHD1, F2, HS3ST5, ST6GALNAC6,
ZNF329, RGR, LOC729739, DFFA, DLX1, HARS2, KDM5D, GRIN1, EFNA2, ARPC1A, SLC17A5, NEFL, BMP8A, HCFC2, BBX, BST2, SOS1, CDK4, ZNF835, WFDC10B, CASP14, NSRP1, TRIP6, PLEKHG1, RGL4,
MAPK1, GSDME, CBFB, OR1G1, TFB2M, ARSB, AKR7A2P1, MAP3K11, ACTR6, ALX4, SLC10A3, ENTPD5, STRN3, ZP2, TNP1, MGAT3, OGDH, ATP6V1D, PAQR8, GJA3, PEBP1, KHDRBS2, ROCK1, YWHAB, PTRH2,
SCO2, IFNA21, OLFM1, USP6, CLTA, AKAP3, NSMCE1, ADPGK, NGF, CPE, TIMP3, GUSBP4, UHRF2, PRSS48, RIOK1, SLC17A7, LSR, MYL12A, NEK5, STX6, ANKRD17, PAX9, RNF148, PHF6, EHBP1,
HLA-DPA1, RIN2, HOXC10, AKR7L, NPEPPS, AQP12A, MLLT1, HOXA6, PCDH11Y, AGPAT5, ENTPD2, ZSCAN5A, GRIA4, SLC26A11, TFAP2C, ARNT, RGS1, C5, FXYD1, EGR2, PAQR3, SLC1A5, WNT9B, ADH6, ZNF236,
B4GALT7, ROGDI, IRF4, BRCC3, SPTLC2, HIPK1, CKM, SGIP1, SOHLH1, NOTCH1, DCT, SEMA6A, APBB1, DGKQ, CEACAM6, CSF3, PIAS4, IKZF4, SERPINB8, DCX, GFOD2, KNG1, USP14, AKNA, OR12D3,
PLAAT1, HS6ST2, ACTL6A, DLST, KLF6, EDN1, C6orf118, HOXA4, ZNF141, GDPD2, CES5A, ADH1B, OR7G2, CD79A, HEY2

Decreased fitness (322):
DDX21, SNAPC4, GGPS1, IL1RN, HCK, SLC25A23, MAD2L1, RPS15A, TOP1, CCNC, SAMD4B, RPS29, HNRNPC, SNRPE, CTNNBL1, PRPF38A, UBE2I, PSMB3, IL31RA, ACVR1, C17orf75, ZNF490, TNFSF15, ZC3H13, NDUFAB1,
UBQLN1, ARPC4-TTLL3, PSMA6, SLC3A2, RPL37, FGFR1, RRM2, ADCK5, SFPQ, ZSCAN4, SSRP1, MAPKAPK5, PSMA1, TPR, PMF1-BGLAP, DDX18, U2AF2, LRP11, SLC15A2, SP3, NMBR, DTNB, LONP1, BGLAP, IARS2,
ZNF585A, SRRM2, SUPV3L1, PRPF19, GSS, PMF1, PI4KAP1, PSMD9, DPP3, NOXA1, PTBP1, PSMB5, MUSK, GSK3A, CCND1, TUFT1, CLEC7A, INTS6, QARS, RHBDD3, RPS3, RBM17, ARPC4, DDB1, HSPE1-MOB4,
ZNF454, GAPDHS, RRN3, AFG3L2, PSMA3, KARS1, HSPD1, PTPN12, FAM120A, RPS9, PNPT1, CTSE, CUTC, TXN, ASMTL, MKRN1, LILRA2, RPTOR, PSMA8, NACA, PI4KAP2, RNPS1, TRPM6, BTG2, HSPA14,
UQCRC2, FOXD4L5, UPF1, P2RY6, GNAL, ADGRD2, ITGA2B, ZNF207, PSMD3, ILF2, PRKAB2, C1QBP, ADAMTS18, FOXD4L4, PRDM16, TAF10, BTF3P11, FNDC3B, ARL2-SNX15, EXOSC9, SCD, AMY2A, OXSM, PRMT1, SREBF1,
GTSE1, PDE6B, TRPV6, TTLL4, SERHL2, PHB1, SFTPB, IL1RAPL2, NEDD8, USP39, NR1I2, PSMD13, DMTF1, RPS15, CDK11B, RPSA, RPS3A, G6PC2, E2F3, OR4D11, SYT9, POLR1F, SEMA3D, RPS11, BTF3,
RPS8, NUTF2, DUXA, ADCY7, RPS14, NACA4P, ETFDH, PSMA7, ST8SIA6, CNGB3, PI4KA, RPS6, UBE3B, ADGRF5, SERHL, IL1R1, EIF5B, POLR3B, MYNN, MED17, PPRC1, NRAS, OR5AU1, ACTR2, TUBB8,
SCAP, TMPRSS11B, BIRC8, ZNF57, NSD2, U2AF1, FOXM1, MCHR2, RPS4X, PLAG1, ARPC5, NEIL2, CPA2, PABPN1, PRKAA1, CCT6A, RPL31, NKX2-2, E2F1, ZNF484, PRAG1, EIF3F, PZP, RPL32, PSMA2,
LUC7L2, TUBGCP3, PRPF18, ALDH1B1, NDUFB9, DAG1, CHID1, PLCH1, HTR2C, NAPA, PTGER3, RPSA2, SOX18, TUBB, TREML2, PHF5A, MYC, NUP93, RFC4, DHX8, LRSAM1, MED19, UQCRC1, FAT4, NPM1,
SLC28A1, CUL1, ZNF217, TRPV5, ARHGEF4, BCCIP, MEF2C, NEK1, ZC3HC1, CDK6, NECTIN2, IL13, GPR19, NDUFA1, PKD2L2, PPWD1, LSM2, MYO3B, GTF2A2, KCNN1, CHST14, TACC3, UGT1A7, NPTN, SLC25A12,
ZNF576, SSB, MBD2, NUCLEOLIN, H4C9, BUB1B, CRX, RUVBL2, SET, RAPGEF1, BRD8, PIK3CD, RPGR, ERF, MRPS21, RPSAP9, VPREB1, ADAT3, DNAJA3, TRIP4, AKT2, PRDM12, RPL5, RPL23A, WARS1,
CPSF2, IDS, MAFK, VAPA, MAPKAP1, LBX1, MAP3K14, ZNF140, ZNF41, CD209, SOX9, SKAP1, TRIP12, UBE2H, UFC1, CCR7, CABP4, SLC28A2, TENT4A, SMG1, KCTD6, CXCR2, PSMC3, RRM1, PRDX1,
DNAJB11, IARS1, PLOD2, SLITRK5, MS4A7, PHF11, GJA9-MYCBP, GRK7, BCL7A, MAP2K3, UBXN6, CYP2C9, OR2T1, ARL1, NAA15, ZNF496, RPL7, WFDC12, LHX5, RPL23AP64, GTPBP3, SLX9
